# pyridine N-methyltransferase activity

Organism: Homo sapiens
Source: Gene Ontology annotations
Aspect: molecular function
Evidence codes: TAS traceable author statement

Catalysis of the reaction: S-adenosyl-L-methionine(1+) + pyridine = N-methylpyridinium + S-adenosyl-L-homocysteine.

Genes annotated directly (1):
- NNMT (nicotinamide N-methyltransferase): enables, TAS

Identifier: GO:0030760
Parent terms: is a S-adenosylmethionine-dependent methyltransferase activity
